microRNA set: RAD23A
Species: Homo sapiens
Database: miEAA, NPInter mature

microRNAs (9):
- hsa-miR-491-3p
- hsa-miR-185-3p
- hsa-miR-4306
- hsa-miR-615-3p
- hsa-miR-4644
- hsa-miR-1288-3p
- hsa-miR-455-3p
- hsa-miR-3064-3p
- hsa-miR-324-3p
